Organism: Mus musculus
Source: SMPDB, Enrichment Map gene sets
Note: members projected from human orthologs

Genes (8):
- Hrh1 (histamine receptor H1)
- Nfkb1 (nuclear factor of kappa light polypeptide gene enhancer in B cells 1, p105)
- Plcb1 (phospholipase C, beta 1)
- Gnaq (guanine nucleotide binding protein, alpha q polypeptide)
- Itpr1 (inositol 1,4,5-trisphosphate receptor 1)
- Gng2 (guanine nucleotide binding protein (G protein), gamma 2)
- Gnb1 (guanine nucleotide binding protein (G protein), beta 1)
- Prkcb (protein kinase C, beta)

Pathway: Oxatomide H1-Antihistamine Action
Identifier: SMP0059044
